Cell type: Neural cells, Bone
Species: Mus musculus
Database: singleCellBase
Subtypes: Proneu-1; Proneu-2; Immature neurons
Papers: Mouse models of neutropenia reveal progenitor-stage-specific defects
Tissue: Bone

Markers, PMID 32494068 (3):
Fcgr3 Ly6c2 Vcam1

Markers, PMID 32494068 (4):
- Fcgr3 (Fc receptor, IgG, low affinity III)
- Itgam (integrin alpha M)
- Ly6c2 (lymphocyte antigen 6 family memberC2)
- Vcam1 (vascular cell adhesion molecule 1)

Markers, PMID 32494068 (4):
- Itgam (integrin alpha M)
- Ly6g (lymphocyte antigen 6 family member G)
- Ly6c2 (lymphocyte antigen 6 family memberC2)
- Cd177 (CD177 antigen)
